Organism: Homo sapiens
Source: Enrichr library Rare Diseases AutoRIF Gene Lists
Set type: genes associated with a disease
Resource: https://amp.pharm.mssm.edu/geneshot/

Genes (11):
- NISCH (nischarin)
- ARC (activity regulated cytoskeleton associated protein)
- ATP8B1 (ATPase phospholipid transporting 8B1)
- EPHX1 (epoxide hydrolase 1)
- TJP2 (tight junction protein 2)
- ABCB11 (ATP binding cassette subfamily B member 11)
- ABCB4 (ATP binding cassette subfamily B member 4)
- VPS33B (VPS33B late endosome and lysosome associated)
- BAAT (bile acid-CoA:amino acid N-acyltransferase)
- JAG1 (jagged canonical Notch ligand 1)
- CLDN1 (claudin 1)

Gene set: Ichthyosis leukocyte vacuoles alopecia and sclerosing cholangitis
